rhombomere boundary formation (GO:0021654)
Danio rerio, FishEnrichr library GO Biological Process GeneRIF

Set type: genes linked to the term through PubMed papers that mention both

Genes (20):
cyp26b1, efnb2a, epha4a, etv5b, fgf20a, fgf3, fgf8a, gbx1, gbx2, hdac1, hnf1ba, irx7, med12, notch1a, notch3, rasgef1ba, sema4d, tshz1, zic1, zic4
